# ZNF527 (zinc finger protein 527)

Organism: Homo sapiens
Source: ChEA3 tissue library, fibroblast
Content: genes co-expressed with the factor in samples of this tissue

Co-expressed genes (300):
TRIM72 PGBD4 LLNLF-187D8.1 CNR2 MARVELD3 RSRC1 C16orf54 PDE11A SUZ12P1 ZDHHC15 LRRC37A LANCL3 U2AF1L4 ZNF268 ZNF333 SULT1A1 CCR4 HIF3A MIA2 ZNF397 ZNF652 ZSWIM1 HMGN1P14 TRIM41 ZNF506
KIAA1210 ZNF70 DNASE1 ZNF578 TIPE1 DCUN1D3 EFR3B PCDH17 LTB4R DPP6 MTHFD2P1 STRIP2 RP5-994D16.11 MS4A2 ZNF891 KCNMB1 BCDIN3D GPLD1 CD226 PPIL6 PPM1N SCUBE1 PCDHB1 RP11-451G4.2 RHD
XKR4 PIGX RP11-113I24.1 MOGAT3 TIMM50 BTBD7P1 RP11-93O17.2 STK31 SLC29A4 CACNA1D ZNF320 PTGIR SLC26A4 TTC39C CNKSR2 GPATCH2 FBXL17 SPATA17 CFAP157 GPR85 TNFRSF13C GPR35 TIAL1 KCNJ3 KLHL30
GPALPP1 EFCAB11 SPATA4 GRM3 SHOX HAUS5 UBTFL9 TOX4 CCDC180 MPZL3 ELAVL3 RP11-43P5.1 RP11-503N18.5 PER2 DAW1 FGF8 ARID3A KLHL33 DAAM1 ERCC4 USF1 GDPGP1 HNRNPA1P40 SYT14 FMR1
ZNF26 ZBTB20 MYOG HNRNPA1P54 ZNG1E CACNA1A RP11-473P24.2 ADNP RBM22P2 CELF4 RAB12 CD3G RP11-44M6.3 PCDH9 ANKRD13D FBXO48 KCNJ15 FAM184B ZNF546 SERAC1 LIPH MON1B FGF18 STARD9 ZNF200
RP11-111M22.2 SFI1 ZNF100 CRPPA AMER3 H2BC26 PAK3 FFAR2 TNFRSF25 RSKR RAD51C ZNF570 DR1 ACSF3 AC000367.1 RP11-334E6.2 METTL16 EMX2 PIAS2 ZNF66 HLA-DQA1 C10orf67 NEK5 TRPM4 ANKS1B
AC091493.1 ZBTB25 DENND4A SLITRK4 EMP2 RAB2B LRRC4C RP1-34L19.1 RBFOX3 ARHGEF26 SRCIN1 SHROOM1 STXBP4 TTC7B PTAFR ERBB3 CARD8 SLITRK5 SLC25A48 ZNF280B RPS3AP46 NEUROD1 RPGRIP1 CDKL1 AC083899.1
WNT3 SLC36A2 RGS9 SLC3A1 SLC30A7 RAD52 MDGA2 COMMD4 RPS6KA5 PDGFA GJD2 RNASEH2B CCNC HSP90AB7P MIGA1 TRIM38 EYA1 ELAPOR1 TTLL5 MIR1915HG PLD5 ICA1L ITGAX PRCP BTN3A2
RREB1 RBM23 NOX4 NIFKP4 SH2D3A SRGAP2B ZNF483 CTD-2369P2.10 FAM110B DCLRE1C MS4A10 HOOK2 HOMER2 CFAP107 LMO3 TNRC6B CEP152 ZNF414 ALG14 SRSF4 CDKAL1 ADH6 ZYG11A IL5RA GRIN2A
NMD3 NOCT MRPS23 GCNT3 CACNA1E SDC3 PCNX2 MYH7B STAG2 LGI1 VAMP2 METTL2A FGF12 RRN3P3 FAM76A REXO1L1P TNFRSF9 CHST5 ZNF778 KXD1 ZBTB8B CADPS MMACHC RP11-10O17.1 CCNB3P1
SP110 ABCD4 PDZD7 PPARA CHST6 LDB3 CT55 ANKS4B PAX5 NPFFR1 ZC2HC1C FAM234B GCM1 BPNT1 RP11-38O23.4 BTBD9 CAMK2B KIN ENTPD1 TNIP3 CELF5 AC073055.2 RP11-354K4.1 CD47 POU2F3
KLLN CDC42SE2 NPAS3 CA5A CYCSP35 LYPD4 INTS6 MGAT4C GABBR2 RP11-307A17.2 NOG MAFF ABHD18 ASRGL1 PRKN BROX HTATSF1P1 GPR157 RP11-617J18.1 SCYL3 RIPOR2 TMEM144 PLEKHA3 KLRD1 USP49
